fascioliasis
Rattus norvegicus, Alliance of Genome Resources disease annotations

A parasitic helminthiasis infectious disease that involves parasitic infection of the bile ducts of the liver by Fasciola hepatica or Fasciola gigantica. During the acute phase, manifestations include abdominal pain, hepatomegaly, fever, vomiting, diarrhea, urticaria and eosinophilia. Occasionally, infection occurs in intestinal wall, lungs, subcutaneous tissue, and pharyngeal mucosa.

Identifier: DOID:885
Synonyms: Fasciola hepatica infection; infection by Fasciola; liver flukes; sheep liver fluke infection
Parent terms: is a bile duct disease; is a fasciolopsiasis; is a Parasitic Liver Diseases
Evidence codes: IEP expression pattern

Associated genes (2):
- Ctsb (cathepsin B): marker, IEP PMID:19696938
- Glud1 (glutamate dehydrogenase 1): marker, IEP PMID:10431747
